behavioral defense response
Sus scrofa, Gene Ontology annotations

A behavioral response seeking to protect an organism from an perceived external threat to that organism.

Identifier: GO:0002209
Synonyms: behavioural defense response
Parent terms: is a defense response; is a behavior
Child terms with annotated genes: behavioral fear response (6)
Aspect: biological process
Evidence codes: IEA electronic annotation

Genes annotated directly (1):
- EP300 (E1A binding protein p300): involved in, IEA

Further genes annotated to more specific terms (6):
- A0A287AG14
- DEAF1 (DEAF1 transcription factor)
- HTR1A (5-hydroxytryptamine receptor 1A)
- HTR2C (5-hydroxytryptamine receptor 2C)
- MAPK8IP2 (mitogen-activated protein kinase 8 interacting protein 2)
- MDK (midkine)
